MP:0005322 abnormal serotonin level
Mus musculus, Enrichr library MGI Mammalian Phenotype 2017

Set type: genes associated with a phenotype

Genes (32):
- Apba2 (amyloid beta precursor protein binding family A member 2)
- Bdnf (brain derived neurotrophic factor)
- En1 (engrailed 1)
- En2 (engrailed 2)
- Esr2 (estrogen receptor 2 (beta))
- Foxp2 (forkhead box P2)
- Gria1 (glutamate receptor, ionotropic, AMPA1 (alpha 1))
- Gtf2ird1 (general transcription factor II I repeat domain-containing 1)
- Htr1a (5-hydroxytryptamine (serotonin) receptor 1A)
- Lpar1 (lysophosphatidic acid receptor 1)
- Lrp5 (low density lipoprotein receptor-related protein 5)
- Maged1 (MAGE family member D1)
- Maoa (monoamine oxidase A)
- Mchr1 (melanin-concentrating hormone receptor 1)
- Mitf (melanogenesis associated transcription factor)
- Nenf (neuron derived neurotrophic factor)
- Nos1 (nitric oxide synthase 1, neuronal)
- Nos3 (nitric oxide synthase 3, endothelial cell)
- Nr4a2 (nuclear receptor subfamily 4, group A, member 2)
- Pah (phenylalanine hydroxylase)
- PCDHA
- Pts (6-pyruvoyl-tetrahydropterin synthase)
- S100a10 (S100 calcium binding protein A10 (calpactin))
- Slc18a2 (solute carrier family 18 (vesicular monoamine), member 2)
- Slc6a4 (solute carrier family 6 (neurotransmitter transporter, serotonin), member 4)
- Snap25 (synaptosomal-associated protein 25)
- Spr (sepiapterin reductase)
- Th (tyrosine hydroxylase)
- Tnc (tenascin C)
- Tnf (tumor necrosis factor)
- Tph1 (tryptophan hydroxylase 1)
- Tph2 (tryptophan hydroxylase 2)
